# GOCC_RNA_POLYMERASE_II_TRANSCRIPTION_REPRESSOR_COMPLEX

Organism: Mus musculus
Source: MSigDB 2026.2.Mm, GO cellular component

RNA polymerase II transcription repressor complex

Members (23):
- Bin1 (bridging integrator 1)
- Ctnnb1 (catenin beta 1)
- Ctnnbip1 (catenin beta interacting protein 1)
- Ddx20 (DEAD box helicase 20)
- Dr1 (down-regulator of transcription 1)
- Drap1 (DR1 associated protein 1)
- E2f6 (E2F transcription factor 6)
- Etv3 (ets variant 3)
- Foxo3 (forkhead box O3)
- Hdac2 (histone deacetylase 2)
- Hdac5 (histone deacetylase 5)
- Lin52 (lin-52 DREAM MuvB core complex component)
- Lin54 (lin-54 DREAM MuvB core complex component)
- Max (Max protein)
- Mga (MAX gene associated)
- Mnt (max binding protein)
- Mxd1 (MAX dimerization protein 1)
- Mxi1 (MAX interactor 1, dimerization protein)
- Myc (Myc proto-oncogene, bHLH transcription factor)
- Tbx15 (T-box 15)
- Tbx18 (T-box18)
- Tbx22 (T-box 22)
- Tfdp1 (transcription factor Dp 1)

Exact source: GO:0090571
